# regulation of neuronal signal transduction

Organism: Rattus norvegicus
Source: Gene Ontology annotations
Aspect: biological process
Evidence codes: ISO sequence orthology; ISS sequence or structural similarity

Any process that modulates the frequency, rate or extent of neuronal signal transduction.

Genes annotated directly (1):
- Clu (clusterin): involved in, ISS; ISO

Identifier: GO:1902847
Parent terms: is a regulation of signal transduction
Regulates: regulates neuronal signal transduction
